Phenotype: increased osteoclast cell number
Species: Mus musculus
Database: Mouse Genome Informatics, Mammalian Phenotype annotations of single-gene genotypes
Description: greater than average number of the specialized phagocytic cells associated with the absorption and removal of the mineralized matrix of bone tissue
Identifier: MP:0004984
Parent terms: is a abnormal osteoclast cell number; is a increased macrophage cell number

Genes whose perturbation gives this phenotype (71):
- Akr1a1 (aldo-keto reductase family 1, member A1): Akr1a1<Gt(OST222400)Lex>/Akr1a1<Gt(OST222400)Lex> PMID:20410296
- Bbln (bublin coiled coil protein): Bbln<tm1(KOMP)Wtsi>/Bbln<tm1(KOMP)Wtsi> PMID:32569872
- Cartpt (CART prepropeptide): Cartpt<tm1Hmh>/Cartpt<tm1Hmh> PMID:15724149
- Ccl2 (C-C motif chemokine ligand 2): Ccl2<tm1Rol>/Ccl2<tm1Rol> PMID:12151080
- Ciita (class II transactivator): Ciita<tm1Wrth>/Ciita<tm1Wrth> PMID:24038328
- Clcn7 (chloride channel, voltage-sensitive 7): Clcn7<tm1.1Teti>/Clcn7<+> PMID:24185277; Clcn7<tm1.1Mawa>/Clcn7<+> PMID:28942122
- Cldn18 (claudin 18): Cldn18<tm1Lex>/Cldn18<tm1Lex> PMID:23299504
- Clec2d (C-type lectin domain family 2, member d): Clec2d<tm1.1Mgil>/Clec2d<tm1.1Mgil> PMID:18782774
- Cnot3 (CCR4-NOT transcription complex, subunit 3): Cnot3<tm1.1Tya>/Cnot3<+> PMID:24550297
- Ctsk (cathepsin K): Ctsk<tm1Vuo>/Ctsk<tm1Vuo> PMID:15664014; Ctsk<tm1Ypl>/Ctsk<tm1Ypl> PMID:17210673; Ctsk<tm1Mbs>/Ctsk<tm1Mbs> PMID:16753017
- Cyp19a1 (cytochrome P450, family 19, subfamily a, polypeptide 1): Cyp19a1<tm1Toda>/Cyp19a1<tm1Toda> PMID:11162635
- Dkk2 (dickkopf WNT signaling pathway inhibitor 2): Dkk2<tm1Dwu>/Dkk2<tm1Dwu> PMID:16056226
- Dpp3 (dipeptidylpeptidase 3): Dpp3<tm1d(EUCOMM)Hmgu>/Dpp3<tm1d(EUCOMM)Hmgu> PMID:31295380
- Ebf1 (early B cell factor 1): Ebf1<tm1Rug>/Ebf1<tm1Rug> PMID:19130908
- Egr1 (early growth response 1): Egr1<tm1Jmi>/Egr1<tm1Jmi> PMID:9819371
- Esr1 (estrogen receptor 1 (alpha)): Esr1<tm1Arnal>/Esr1<tm1Arnal> PMID:21444817
- Farp2 (FERM, RhoGEF and pleckstrin domain protein 2): Farp2<tm1Akum>/Farp2<tm1Akum> PMID:20702777
- Fblim1 (filamin binding LIM protein 1): Fblim1<tm1.1Chen>/Fblim1<tm1.1Chen> PMID:22556421
- Fgfr3 (fibroblast growth factor receptor 3): Fgfr3<tm1Led>/Fgfr3<tm1Led> PMID:8601314
- Fosl2 (fos-like antigen 2): Fosl2<tm2.1Wag>/Fosl2<tm2.1Wag> PMID:18548006
- Gata1 (GATA binding protein 1): Gata1<tm2Sho>/Gata1<tm2Sho> PMID:15005853
- Ggt1 (gamma-glutamyltransferase 1): Ggt1<dwg>/Ggt1<dwg>
- Gnptab (N-acetylglucosamine-1-phosphate transferase, alpha and beta subunits): Gnptab<tm1Kkol>/Gnptab<tm1Kkol> PMID:24127423
- Gpr55 (G protein-coupled receptor 55): Gpr55<tm1.1Mijr>/Gpr55<tm1.1Mijr> PMID:19805329
- Gulp1 (GULP, engulfment adaptor PTB domain containing 1): Gulp1<tm1.2Kimj>/Gulp1<tm1.2Kimj> PMID:36870066
- Hfe (homeostatic iron regulator): Hfe<tm1Gfn>/Hfe<tm1Gfn> PMID:20976594
- Hspg2 (perlecan (heparan sulfate proteoglycan 2)): Hspg2<tm1Rdgr>/Hspg2<tm1Rdgr> PMID:17213231
- Iapp (islet amyloid polypeptide): Iapp<tm1Sgm>/Iapp<tm1Sgm> PMID:14970190; Iapp<tm1Sgm>/Iapp<+> PMID:14970190
- Ibsp (integrin binding sialoprotein): Ibsp<tm1Jeau>/Ibsp<tm1Jeau> PMID:25963390
- Id1 (inhibitor of DNA binding 1, HLH protein): Id1<tm1Zhu>/Id1<tm1Zhu> PMID:19956687
- Idh2 (isocitrate dehydrogenase 2 (NADP+), mitochondrial): Idh2<tm1Jwpk>/Idh2<tm1Jwpk> PMID:29527922
- Ighm (immunoglobulin heavy constant mu): Ighm<tm1Cgn>/Ighm<tm1Cgn> PMID:20111715
- Il6st (interleukin 6 signal transducer): Il6st<tm1Ern>/Il6st<tm1Ern> PMID:14755335; Il6st<tm1Kish>/Il6st<tm1Kish> PMID:14617570
- Inpp4b (inositol polyphosphate-4-phosphatase, type II): Inpp4b<tm1.1Jva>/Inpp4b<tm1.1Jva> PMID:21982707
- Inpp5d (inositol polyphosphate-5-phosphatase D): Inpp5d<tm1Rkh>/Inpp5d<tm1Rkh> PMID:12161749
- Irak3 (interleukin-1 receptor-associated kinase 3): Irak3<tm1Flv>/Irak3<tm1Flv> PMID:15809356
- Irs1 (insulin receptor substrate 1): Irs1<Sml>/Irs1<Sml> PMID:20032200
- Itgb3 (integrin beta 3): Itgb3<tm1Hyn>/Itgb3<tm1Hyn> PMID:10683372
- Itln1 (intelectin 1 (galactofuranose binding)): Itln1<em1Cya>/Itln1<em1Cya> PMID:29619269
- Lif (leukemia inhibitory factor): Lif<tm1Stw>/Lif<tm1Stw> PMID:18548006
- Lifr (LIF receptor alpha): Lifr<tm1Imx>/Lifr<tm1Imx> PMID:7789261
- Lrrk1 (leucine-rich repeat kinase 1): Lrrk1<tm1.1Smo>/Lrrk1<tm1.1Smo> PMID:23526378
- Mims1 (mitochondrial inner membrane scaffold 1): Fam210a<tm1b(EUCOMM)Wtsi>/Fam210a<+> PMID:29618611
- Mitf (melanogenesis associated transcription factor): Mitf<Mi>/Mitf<Mi> PMID:4963367; Mitf<Mi-Or>/Mitf<Mi-Or> PMID:7495310
- Ncor2 (nuclear receptor co-repressor 2): Ncor2<tm1Rev>/Ncor2<tm1Rev> PMID:24191050
- Nfe2 (nuclear factor, erythroid derived 2): Nfe2<tm1Sho>/Nfe2<tm1Sho> PMID:15005853
- Nlrp3 (NLR family, pyrin domain containing 3): Nlrp3<tm3.1Hhf>/Nlrp3<+> PMID:22558291
- Notch2 (notch 2): Notch2<tm1.1Ecan>/Notch2<+> PMID:26627824; Notch2<tm1.1Hhtg>/Notch2<+> PMID:28856714
- Notch3 (notch 3): Notch3<em1Ecan>/Notch3<+> PMID:30042232
- P2rx7 (purinergic receptor P2X, ligand-gated ion channel, 7): P2rx7<tm1Gab>/P2rx7<tm1Gab> PMID:12677010
- Postn (periostin, osteoblast specific factor): Postn<tm1Sjc>/Postn<tm1Sjc> PMID:23505553
- Ppard (peroxisome proliferator activator receptor delta): Ppard<tm1Dsvg>/Ppard<tm1Dsvg> PMID:25279796
- Rab33b (RAB33B, member RAS oncogene family): Rab33b<em1Rmr>/Rab33b<em1Rmr> PMID:37359363; Rab33b<em1Rmr>/Rab33b<+> PMID:37359363
- Sfrp4 (secreted frizzled-related protein 4): Sfrp4<tm1.1Lex>/Sfrp4<tm1.1Lex> PMID:27355534; Sfrp4<tm1.1Blan>/Sfrp4<tm1.1Blan> PMID:27355534
- Sgpl1 (sphingosine phosphate lyase 1): Sgpl1<Gt(OST58278)Lex>/Sgpl1<Gt(OST58278)Lex> PMID:19119317
- Sh3bp2 (SH3-domain binding protein 2): Sh3bp2<tm1Bjro>/Sh3bp2<tm1Bjro> PMID:17218256; Sh3bp2<tm1Bjro>/Sh3bp2<+> PMID:17218256
- Spp1 (secreted phosphoprotein 1): Spp1<tm1Rit>/Spp1<tm1Rit> PMID:10393964
- Sqstm1 (sequestosome 1): Sqstm1<tm1.1Sral>/Sqstm1<tm1.1Sral> PMID:21515589; Sqstm1<tm1.1Sral>/Sqstm1<+> PMID:21515589
- Stat1 (signal transducer and activator of transcription 1): Stat1<tm1Rds>/Stat1<tm1Rds> PMID:12923053
- Tcf7 (transcription factor 7, T cell specific): Tcf7<tm1Cle>/Tcf7<tm1Cle> PMID:15866165
- Tcirg1 (T cell, immune regulator 1, ATPase, H+ transporting, lysosomal V0 protein A3): Tcirg1<M1Jeau>/Tcirg1<+> PMID:21305608
- Thrb (thyroid hormone receptor beta): Thrb<tm1Olc>/Thrb<tm1Olc> PMID:17327419
- Tmem178 (transmembrane protein 178): Tmem178<tm1Lex>/Tmem178<tm1Lex> PMID:26644563
- Tnfrsf11a (tumor necrosis factor receptor superfamily, member 11a, NFKB activator): Tnfrsf11a<tm1.1Sral>/Tnfrsf11a<+> PMID:33724536
- Tnfrsf11b (tumor necrosis factor receptor superfamily, member 11b (osteoprotegerin)): Tnfrsf11b<tm1Khs>/Tnfrsf11b<tm1Khs> PMID:12446599
- Tob2 (transducer of ERBB2, 2): Tob2<tm1Tya>/Tob2<tm1Tya> PMID:18358842
- Trpv5 (transient receptor potential cation channel, subfamily V, member 5): Trpv5<tm1Bind>/Trpv5<tm1Bind> PMID:14679186
- Vcp (valosin containing protein): Vcp<tm1Itl>/Vcp<+> PMID:20957154
- Wdr1 (WD repeat domain 1): Wdr1<rede>/Wdr1<rede> PMID:17515402
- Wrn (Werner syndrome RecQ like helicase): Wrn<tm1Lgu>/Wrn<tm1Lgu> PMID:24626990
- Zfp467 (zinc finger protein 467): Zfp467<tm1.1(KOMP)Vlcg>/Zfp467<tm1.1(KOMP)Vlcg> PMID:33359894
